potassium ion homeostasis
Candida tropicalis MYA-3404, Gene Ontology annotations

Any process involved in the maintenance of an internal steady state of potassium ions within an organism or cell.

Identifier: GO:0055075
Parent terms: is a monoatomic cation homeostasis; is a inorganic ion homeostasis
Child terms with annotated genes: intracellular potassium ion homeostasis (3)
Aspect: biological process
Evidence codes: IEA electronic annotation

Genes annotated directly (1):
- CNH1 (Cnh1p): acts upstream of or within, IEA

Further genes annotated to more specific terms (2):
TOK1, TRK1
